# HIVEP2 (HIVEP zinc finger 2)

Organism: Homo sapiens
Source: ChEA3 tissue library, lymphatic
Content: genes co-expressed with the factor in samples of this tissue

Co-expressed genes (300):
AC004824.1 AC004824.2 CCR7 TNFAIP6 AC131263.1 AP000936.1 RP11-712B9.6 AC010733.5 ATXN7 IL1B SIPA1L1 NECTIN4-AS1 CTD-2370N5.3 NSD3 KMT2A SPEN ZBTB21 ARID5B RP11-62J1.3 PRDM2 SESN3 SETD2 NDE1 CTA-276O3.4 AC005086.2
CCNI MTRNR2L6 RP11-1113L8.6 MTRNR2L10 CD44 RP11-603J24.9 SMAD3 SERPINB2 PATL1 SCAF4 BACH2 MTRNR2L11 AC007347.1 FAM193A OTUD4 IL1A RUBCN FOXP1 BACH1 EP300 KDM7A REL NFKB1 MTRNR2L2 AL691477.1
AC073657.1 KAT6A PHACTR2P1 KMT2E STC1 RPL21P123 JARID2 GID4 TRAV8-6 PPTC7 PAPOLG MTRNR2L8 AC107081.1 SLC12A6 CD55 AL645728.1 RP11-201O14.2 GNA13 MTRNR2L5 USP36 AGO2 RP5-1000K24.2 TRAV26-1 PRDM4 PRRC2C
AKR1B10P2 OR7E115P IGKV1-6 GATAD2B ZNF571 AL132640.1 PIAS1 CTC-454I21.3 CXCL5 HIVEP1 RLF AL353662.1 ZNF430 PNPLA5 TLK1 CXCL3 ZNF284 MTRNR2L7 SLAIN2 FGF9 CTD-2017C7.3 USP24 DNAJC19P5 RP11-478C6.4 RP5-1022E24.6
KAT6B IGKV3D-20 AMD1P4 PHF3 IGKV3D-7 RP3-453I5.2 RP11-253I19.4 C12orf42 SDE2 TAB2 NONOP2 WHAMM ZNF175 HK2 RFX7 OPRM1 CLIP1 SRSF12 AL365202.1 COX7CP1 BRD10 BAZ1A DYRK1A RP13-130D24.1 RP11-15P13.1
CTB-20D2.1 NPAT VEZF1 IGKJ5 ZCCHC7 LHX4 PHLPP2 HEATR6 SLC7A6OS PABPC1P3 CDC42SE2 TET2 RSBN1 USF3 EZR TENT4B RP11-386I23.1 PTH2R EREG RNMT DCAKD SP1 RP11-792A8.3 MGAT4EP RP11-182I10.1
AL596220.1 ZEB1 CDK12 CREBBP IGLJ3 RP11-30L15.4 AC011742.3 THAP2 GJB2 SERTAD2 AKR1D1 FBXL20 RNF111 TPM4P1 AC004953.1 AC090154.1 IGKV3-20 KDM6B PABPC1P1 NFAT5 TRAJ4 CHD2 EBAG9P1 OR7A5 RPS17P5
RP1-223H12.5 RGS17P1 CNOT1 SLC2A3 ZNF681 RP3-425C14.6 MXI1 CCDC174 KRT8P46 ATP5MFP6 NAP1L6P RP11-46H11.2 MTCO2P2 NYAP2 RP11-383J24.2 LRRC8C RP11-266I3.1 MXD1 STK4 TRAV13-2 RP11-274B21.1 EIF2AK3 TRAJ10 AL356289.1 CH17-60O17.11
IGHVII-44-2D BIRC3 MIMS1 AC008914.1 RP11-109N23.5 ZNF92 CBL HLA-U TNIP3 CYP2B7P AC010522.1 RP11-284B18.3 IGKJ1 AL590762.11 DNAJB7 RAB21 ZHX2 RPL7AP10 SLC5A5 PNLIPP1 TCP11L1 RP11-849H4.2 IGKV1D-16 AC005086.1 ARRDC5
CCDC62 RPL21P8 HNRNPA1P53 KRT8P34 TP53BP2 CARINH GLIS3 IDS B4GALT1 ZNF165 ZNF416 USP37 NFATC2 ZNF562 OR52U1P ELF1 ENPP7P8 RBBP8P1 TRAJ17 OR8S1 RP11-573M3.3 ADAMTS9 P2RY10 PPM1D SH3KBP1
CEP192 RP11-465B22.3 TRAJ30 SNRPGP4 ZIK1P1 PLEKHA1 FAM117B RP11-417N10.5 AF111168.1 ABCB11 ZCCHC2 GABRB2 RBMY2FP TUBB4BP2 CTC-308K20.4 VRTN RP11-114G11.3 RP11-491H9.4 RP11-588L15.1 ITPKB RNF38 HIF1A MIPEPP1 SMIM31 RP11-300D11.3
NIPAL3 ATXN2 ZBTB25 MED13 CCNT1 RAB2B CEP120 ATP6V0A2 KDM3A NUCLEOLINP1 HYKK FARP2 PHLPP1 TRBV24-1 AP000662.9 MTCO3P21 NIPBL RP11-544M22.3 PABPC1 RP11-829H16.5 ABC13-47488600E17.1 CD84 RPL7P41 RP4-673D20.5 ARFGEF2
